Organism: Homo sapiens
Source: Enrichr library Jensen TISSUES
Set type: genes or proteins expressed in a tissue or cell type
Resource: http://tissues.jensenlab.org/

Genes (66):
AFAP1L1, ALK, ANO1, B3GAT1, CALB2, CALD1, CCNB3, CD34, CD68, CD99, CDH1, CDK4, CEACAM5, CHGA, CR1, CR2, CREB3L2, CTNNB1, ENO2, ESR1, EWSR1, FOXO4, FUS, GFAP, H2AC15,
HBA1, HRAS, KIT, KRT14, KRT19, KRT5, KRT7, KRT8, LYZ, MB, MDM2, MITF, MLANA, MME, MYOD1, MYOG, NCAM1, NF1, NKX2-1, PAX8, PDGFRA, PDPN, PGR, PTPRC, S100A1,
S100A9, SERPINA1, SERPINA3, SLC2A1, SOX10, SRMS, SS18, SSX1, SSX2B, SYP, TFE3, TG, TLE1, TP53, UBE2D1, WT1

Gene list: Spindle_cell
